# Fc epsilon RI signaling pathway

Organism: Homo sapiens
Source: miEAA, KEGG mature

microRNAs (1265):
hsa-miR-132-3p hsa-miR-4639-5p hsa-miR-6786-3p hsa-miR-761 hsa-miR-4789-3p hsa-miR-128-2-5p hsa-miR-548bb-3p hsa-miR-1237-3p hsa-miR-519a-5p hsa-miR-6837-5p hsa-miR-3670 hsa-miR-6886-3p hsa-miR-6768-3p hsa-miR-6855-5p hsa-miR-548o-5p hsa-miR-8052 hsa-miR-4490 hsa-miR-548aq-5p hsa-miR-302d-3p hsa-miR-642b-5p hsa-miR-6847-3p hsa-miR-25-5p hsa-miR-6845-5p hsa-miR-103a-2-5p hsa-miR-6516-3p
hsa-miR-651-5p hsa-miR-4689 hsa-miR-498-5p hsa-miR-624-3p hsa-miR-6774-5p hsa-miR-7110-3p hsa-miR-760 hsa-miR-372-3p hsa-miR-33a-5p hsa-miR-27a-5p hsa-miR-4781-3p hsa-miR-4424 hsa-miR-922 hsa-miR-619-3p hsa-miR-10b-5p hsa-miR-616-5p hsa-miR-203a-3p hsa-miR-199a-5p hsa-miR-7-5p hsa-miR-6499-5p hsa-miR-4635 hsa-miR-149-3p hsa-miR-7977 hsa-miR-573 hsa-miR-144-3p
hsa-miR-365a-5p hsa-miR-424-5p hsa-miR-548ae-5p hsa-miR-6864-3p hsa-miR-6873-3p hsa-miR-4722-3p hsa-miR-148a-3p hsa-let-7e-5p hsa-miR-320e hsa-miR-103a-3p hsa-miR-548av-5p hsa-miR-548aq-3p hsa-miR-629-3p hsa-miR-5587-5p hsa-miR-4524b-3p hsa-miR-4757-3p hsa-miR-5703 hsa-miR-6787-5p hsa-miR-3662 hsa-miR-6771-5p hsa-miR-4695-3p hsa-miR-301a-3p hsa-miR-3616-3p hsa-miR-451b hsa-miR-4260
hsa-miR-877-3p hsa-miR-4682 hsa-miR-6134 hsa-miR-4328 hsa-miR-5698 hsa-miR-4660 hsa-miR-378a-3p hsa-miR-152-3p hsa-miR-4317 hsa-miR-4634 hsa-miR-4676-5p hsa-miR-454-5p hsa-miR-5701 hsa-miR-5696 hsa-miR-8073 hsa-miR-371b-3p hsa-miR-4287 hsa-miR-3127-5p hsa-miR-4482-3p hsa-miR-642a-5p hsa-miR-3148 hsa-miR-4740-3p hsa-miR-1343-5p hsa-miR-938 hsa-miR-383-3p
hsa-miR-3652 hsa-miR-642b-3p hsa-miR-6812-5p hsa-miR-6891-3p hsa-miR-492 hsa-miR-216a-3p hsa-miR-26a-5p hsa-miR-548au-5p hsa-miR-548ak hsa-miR-5572 hsa-miR-6124 hsa-miR-451a hsa-miR-153-5p hsa-miR-4455 hsa-miR-1914-3p hsa-miR-136-5p hsa-miR-548v hsa-miR-124-5p hsa-miR-3664-3p hsa-miR-28-5p hsa-miR-302b-5p hsa-miR-670-3p hsa-miR-4315 hsa-miR-187-5p hsa-miR-369-3p
hsa-miR-5581-5p hsa-miR-199a-3p hsa-miR-520a-5p hsa-miR-4436b-5p hsa-miR-4498 hsa-miR-4793-5p hsa-miR-199b-5p hsa-miR-4258 hsa-miR-5589-3p hsa-miR-5580-3p hsa-miR-548z hsa-miR-6165 hsa-miR-519c-5p hsa-miR-3152-5p hsa-miR-4710 hsa-miR-6514-3p hsa-miR-518f-5p hsa-miR-6893-3p hsa-miR-520h hsa-miR-6728-3p hsa-miR-21-5p hsa-miR-124-3p hsa-miR-4254 hsa-miR-4252 hsa-miR-148a-5p
hsa-miR-8068 hsa-miR-15b-5p hsa-miR-335-3p hsa-miR-30c-2-3p hsa-miR-1976 hsa-miR-643 hsa-miR-873-3p hsa-miR-186-3p hsa-miR-6799-5p hsa-miR-18a-3p hsa-miR-18b-5p hsa-miR-8485 hsa-miR-522-3p hsa-miR-6804-3p hsa-miR-6785-3p hsa-miR-888-5p hsa-miR-7159-3p hsa-miR-6815-5p hsa-miR-559 hsa-miR-187-3p hsa-miR-6884-5p hsa-miR-6786-5p hsa-miR-4516 hsa-miR-216b-5p hsa-miR-3928-3p
hsa-miR-5001-5p hsa-miR-6862-5p hsa-miR-3649 hsa-miR-448 hsa-miR-4314 hsa-miR-33a-3p hsa-miR-449c-5p hsa-miR-7111-5p hsa-miR-1908-3p hsa-miR-6798-5p hsa-miR-30e-5p hsa-miR-7154-3p hsa-miR-548i hsa-miR-499b-3p hsa-miR-7157-5p hsa-miR-4703-3p hsa-miR-6883-5p hsa-miR-6860 hsa-miR-4685-5p hsa-miR-215-5p hsa-miR-218-1-3p hsa-miR-513c-3p hsa-miR-6743-3p hsa-miR-6743-5p hsa-miR-1249-3p
hsa-miR-3666 hsa-miR-200a-3p hsa-miR-550a-3p hsa-miR-622 hsa-miR-3942-3p hsa-miR-431-5p hsa-miR-3912-5p hsa-miR-23a-3p hsa-miR-1268b hsa-miR-93-3p hsa-miR-19a-3p hsa-miR-3153 hsa-miR-125b-5p hsa-miR-4638-5p hsa-miR-411-5p hsa-miR-1225-3p hsa-miR-1202 hsa-miR-6503-3p hsa-miR-548aj-3p hsa-miR-548j-3p hsa-miR-564 hsa-miR-5690 hsa-miR-423-5p hsa-miR-7113-5p hsa-miR-7851-3p
hsa-miR-185-5p hsa-miR-3664-5p hsa-miR-493-5p hsa-miR-329-5p hsa-miR-6513-3p hsa-miR-3960 hsa-miR-585-3p hsa-miR-548bb-5p hsa-miR-297 hsa-miR-548am-3p hsa-miR-4720-3p hsa-miR-302d-5p hsa-miR-6720-5p hsa-miR-7-1-3p hsa-miR-3123 hsa-miR-140-3p hsa-miR-4742-3p hsa-miR-1185-2-3p hsa-miR-548b-5p hsa-miR-6808-3p hsa-miR-6859-5p hsa-miR-6501-5p hsa-miR-3126-5p hsa-miR-7973 hsa-miR-4731-5p
hsa-miR-4675 hsa-miR-376c-3p hsa-miR-519c-3p hsa-miR-1-3p hsa-miR-193b-3p hsa-miR-374c-5p hsa-miR-3157-3p hsa-miR-5692b hsa-miR-4733-3p hsa-miR-6797-5p hsa-miR-4732-5p hsa-miR-3119 hsa-miR-544b hsa-miR-660-3p hsa-miR-548g-5p hsa-miR-514b-5p hsa-miR-6757-3p hsa-miR-5683 hsa-miR-6511b-3p hsa-miR-4477a hsa-miR-6866-3p hsa-miR-217-5p hsa-miR-6716-5p hsa-miR-101-3p hsa-miR-3139
hsa-miR-219b-3p hsa-miR-7107-5p hsa-miR-4454 hsa-miR-139-5p hsa-miR-4709-5p hsa-miR-548s hsa-miR-4469 hsa-miR-548b-3p hsa-miR-6504-3p hsa-miR-4514 hsa-miR-133a-3p hsa-miR-378e hsa-miR-106a-5p hsa-miR-5693 hsa-miR-6888-5p hsa-miR-6726-3p hsa-miR-449b-5p hsa-miR-7161-5p hsa-miR-4271 hsa-miR-4651 hsa-miR-122-5p hsa-miR-3173-3p hsa-miR-125a-3p hsa-miR-3529-3p hsa-miR-3926
hsa-miR-3158-5p hsa-miR-5190 hsa-miR-6883-3p hsa-miR-4686 hsa-miR-27b-3p hsa-miR-202-3p hsa-miR-4277 hsa-miR-6894-5p hsa-miR-376a-3p hsa-miR-6747-5p hsa-miR-4728-5p hsa-miR-6765-3p hsa-miR-5692c hsa-miR-7109-3p hsa-miR-3927-3p hsa-miR-4690-3p hsa-miR-149-5p hsa-miR-1267 hsa-miR-624-5p hsa-miR-889-3p hsa-miR-939-3p hsa-miR-586 hsa-miR-190a-3p hsa-miR-4667-3p hsa-miR-8085
hsa-miR-6858-3p hsa-miR-3152-3p hsa-miR-3678-5p hsa-miR-3605-5p hsa-miR-708-3p hsa-miR-8082 hsa-miR-4474-3p hsa-let-7d-5p hsa-miR-6726-5p hsa-miR-4457 hsa-miR-3614-5p hsa-miR-142-3p hsa-miR-877-5p hsa-miR-5588-3p hsa-miR-150-5p hsa-miR-185-3p hsa-miR-4735-5p hsa-miR-342-5p hsa-miR-374a-3p hsa-miR-99b-5p hsa-miR-422a hsa-miR-519d-3p hsa-miR-664a-5p hsa-miR-1470 hsa-miR-30a-5p
hsa-miR-6769a-5p hsa-miR-6512-3p hsa-miR-8060 hsa-miR-3194-5p hsa-miR-194-5p hsa-miR-4518 hsa-miR-762 hsa-miR-3074-5p hsa-miR-548c-3p hsa-miR-4278 hsa-miR-4761-3p hsa-miR-504-5p hsa-miR-505-3p hsa-miR-6736-3p hsa-miR-4693-3p hsa-miR-20b-5p hsa-miR-30a-3p hsa-miR-514a-5p hsa-miR-98-5p hsa-let-7f-2-3p hsa-miR-4482-5p hsa-miR-6715a-3p hsa-miR-4685-3p hsa-miR-637 hsa-miR-5089-3p
hsa-miR-155-3p hsa-miR-526a-5p hsa-miR-6852-5p hsa-miR-3199 hsa-miR-4762-3p hsa-miR-3609 hsa-miR-3915 hsa-miR-3137 hsa-miR-5006-5p hsa-miR-34b-3p hsa-miR-183-3p hsa-miR-3149 hsa-miR-6088 hsa-miR-5571-5p hsa-miR-516b-5p hsa-miR-6130 hsa-miR-3686 hsa-miR-4529-5p hsa-miR-210-3p hsa-miR-1324 hsa-miR-5002-5p hsa-miR-7854-3p hsa-miR-4772-5p hsa-miR-4324 hsa-miR-3180-5p
hsa-miR-6809-3p hsa-miR-181b-3p hsa-miR-1321 hsa-miR-126-5p hsa-miR-765 hsa-miR-22-3p hsa-miR-2682-3p hsa-miR-576-5p hsa-miR-4698 hsa-miR-197-3p hsa-miR-6762-3p hsa-miR-647 hsa-miR-1468-3p hsa-miR-4632-3p hsa-miR-499a-3p hsa-miR-130b-5p hsa-miR-6783-3p hsa-miR-527 hsa-miR-1227-5p hsa-miR-1183 hsa-miR-6840-5p hsa-miR-1193 hsa-miR-548c-5p hsa-miR-384 hsa-miR-4531
hsa-miR-548a-5p hsa-miR-26b-5p hsa-miR-33b-5p hsa-miR-4310 hsa-miR-221-5p hsa-miR-454-3p hsa-miR-668-3p hsa-miR-208b-3p hsa-miR-483-3p hsa-miR-4692 hsa-miR-4762-5p hsa-miR-25-3p hsa-miR-8080 hsa-miR-6845-3p hsa-miR-7856-5p hsa-miR-3936 hsa-miR-6828-5p hsa-miR-2467-3p hsa-miR-19b-3p hsa-miR-134-5p hsa-miR-541-3p hsa-miR-223-5p hsa-miR-3166 hsa-miR-1228-3p hsa-miR-28-3p
hsa-miR-548y hsa-miR-1295b-5p hsa-miR-1207-5p hsa-miR-3685 hsa-miR-302e hsa-miR-585-5p hsa-miR-6807-5p hsa-miR-1296-5p hsa-miR-646 hsa-miR-6759-3p hsa-miR-130a-5p hsa-miR-381-3p hsa-miR-214-3p hsa-miR-4723-5p hsa-miR-3155a hsa-miR-4731-3p hsa-miR-433-5p hsa-miR-3064-3p hsa-miR-664b-3p hsa-miR-8065 hsa-miR-151a-5p hsa-miR-4665-3p hsa-miR-320b hsa-miR-1305 hsa-miR-7853-5p
hsa-miR-6865-5p hsa-miR-744-5p hsa-miR-5000-3p hsa-miR-519b-5p hsa-miR-338-3p hsa-miR-4711-5p hsa-miR-520c-3p hsa-miR-6731-5p hsa-miR-409-3p hsa-miR-4666b hsa-miR-6079 hsa-miR-4299 hsa-miR-3972 hsa-miR-558 hsa-miR-23c hsa-miR-3613-3p hsa-miR-603 hsa-miR-4753-3p hsa-miR-496 hsa-miR-1178-3p hsa-miR-4770 hsa-miR-574-5p hsa-miR-1825 hsa-miR-8063 hsa-miR-18b-3p
hsa-miR-324-3p hsa-miR-181b-5p hsa-miR-3170 hsa-miR-924 hsa-miR-4290 hsa-let-7g-5p hsa-miR-487b-3p hsa-miR-6811-3p hsa-miR-6733-3p hsa-miR-6869-5p hsa-miR-6838-5p hsa-miR-1245b-3p hsa-miR-3692-5p hsa-miR-518e-5p hsa-miR-4291 hsa-miR-29b-1-5p hsa-miR-891a-3p hsa-miR-873-5p hsa-miR-548ab hsa-miR-6791-3p hsa-miR-30e-3p hsa-miR-34c-3p hsa-miR-125b-1-3p hsa-miR-4721 hsa-miR-30d-5p
hsa-miR-4723-3p hsa-miR-3194-3p hsa-miR-6507-5p hsa-miR-4458 hsa-miR-6817-3p hsa-miR-3120-3p hsa-miR-6777-5p hsa-miR-34c-5p hsa-miR-6887-5p hsa-miR-3173-5p hsa-miR-545-3p hsa-miR-6789-5p hsa-miR-625-3p hsa-miR-6777-3p hsa-miR-4276 hsa-miR-2117 hsa-miR-23b-3p hsa-miR-1207-3p hsa-miR-4691-3p hsa-miR-1908-5p hsa-miR-204-3p hsa-miR-548ac hsa-miR-5011-5p hsa-miR-570-3p hsa-miR-4467
hsa-miR-4433a-3p hsa-miR-3187-5p hsa-miR-3134 hsa-miR-4325 hsa-miR-548an hsa-miR-2115-3p hsa-miR-4664-5p hsa-miR-4294 hsa-miR-515-5p hsa-miR-4486 hsa-let-7c-3p hsa-miR-181a-5p hsa-miR-548ah-3p hsa-miR-302c-3p hsa-miR-298 hsa-miR-6830-5p hsa-miR-6813-5p hsa-miR-4481 hsa-miR-3924 hsa-miR-6859-3p hsa-miR-126-3p hsa-miR-7152-3p hsa-miR-218-5p hsa-miR-20a-5p hsa-miR-196a-5p
hsa-miR-6787-3p hsa-miR-1249-5p hsa-miR-365b-5p hsa-miR-6877-5p hsa-miR-671-5p hsa-miR-450a-2-3p hsa-miR-4493 hsa-miR-655-5p hsa-miR-4773 hsa-miR-1281 hsa-miR-6506-5p hsa-miR-29a-3p hsa-miR-302a-3p hsa-miR-4688 hsa-miR-4796-3p hsa-miR-4668-5p hsa-miR-192-3p hsa-miR-513a-5p hsa-miR-34a-5p hsa-miR-23a-5p hsa-miR-6853-5p hsa-miR-497-5p hsa-miR-6892-3p hsa-miR-6780a-3p hsa-miR-3612
hsa-miR-6769a-3p hsa-miR-6732-5p hsa-miR-766-3p hsa-miR-4253 hsa-let-7g-3p hsa-miR-6867-5p hsa-miR-3175 hsa-let-7a-5p hsa-miR-128-3p hsa-miR-548ah-5p hsa-miR-3124-3p hsa-miR-2276-5p hsa-miR-198 hsa-miR-4434 hsa-miR-6856-5p hsa-miR-485-5p hsa-miR-579-3p hsa-miR-4261 hsa-miR-4680-3p hsa-miR-628-5p hsa-miR-582-5p hsa-miR-6885-3p hsa-miR-4736 hsa-miR-4256 hsa-miR-3185
hsa-miR-367-5p hsa-miR-92b-3p hsa-miR-3135b hsa-miR-6781-3p hsa-miR-6781-5p hsa-miR-1233-3p hsa-miR-4768-3p hsa-miR-6749-3p hsa-miR-3190-3p hsa-miR-302c-5p hsa-miR-6825-5p hsa-miR-429 hsa-miR-8077 hsa-miR-6832-3p hsa-miR-5010-3p hsa-miR-6764-3p hsa-miR-4508 hsa-miR-3190-5p hsa-miR-3690 hsa-miR-2054 hsa-miR-30c-5p hsa-miR-6751-3p hsa-miR-4650-5p hsa-miR-612 hsa-miR-1185-1-3p
hsa-miR-4779 hsa-miR-92a-3p hsa-miR-500a-3p hsa-miR-4707-5p hsa-miR-6875-5p hsa-miR-513b-5p hsa-miR-4441 hsa-miR-4286 hsa-miR-4725-5p hsa-miR-193a-3p hsa-miR-378f hsa-miR-509-5p hsa-miR-4301 hsa-miR-96-3p hsa-miR-3616-5p hsa-miR-6802-5p hsa-miR-3622a-3p hsa-miR-4774-5p hsa-miR-154-3p hsa-miR-1226-3p hsa-miR-503-5p hsa-miR-15a-3p hsa-miR-195-5p hsa-miR-615-3p hsa-miR-4639-3p
hsa-miR-4512 hsa-miR-6820-3p hsa-miR-3178 hsa-miR-16-5p hsa-miR-5189-5p hsa-miR-4793-3p hsa-miR-18a-5p hsa-miR-3978 hsa-miR-137-3p hsa-miR-561-5p hsa-miR-4743-5p hsa-miR-4763-3p hsa-miR-3916 hsa-miR-6891-5p hsa-miR-548as-5p hsa-miR-4420 hsa-miR-1288-5p hsa-miR-892b hsa-miR-29b-3p hsa-miR-6780b-5p hsa-miR-329-3p hsa-miR-183-5p hsa-miR-5587-3p hsa-miR-4645-5p hsa-miR-944
hsa-miR-6866-5p hsa-miR-7106-3p hsa-miR-10b-3p hsa-miR-128-1-5p hsa-miR-2681-5p hsa-miR-4510 hsa-miR-7154-5p hsa-miR-221-3p hsa-miR-4525 hsa-miR-4715-3p hsa-miR-378c hsa-miR-7114-3p hsa-miR-224-5p hsa-miR-892c-5p hsa-miR-3934-3p hsa-miR-345-5p hsa-miR-613 hsa-miR-6867-3p hsa-miR-330-5p hsa-miR-3680-3p hsa-miR-342-3p hsa-miR-365b-3p hsa-miR-214-5p hsa-miR-133b hsa-miR-652-3p
hsa-miR-1253 hsa-miR-6499-3p hsa-miR-3622b-3p hsa-miR-3619-5p hsa-miR-6783-5p hsa-miR-6808-5p hsa-miR-6875-3p hsa-miR-224-3p hsa-miR-8054 hsa-miR-4456 hsa-miR-374b-3p hsa-miR-1285-3p hsa-miR-3913-5p hsa-miR-548j-5p hsa-miR-378h hsa-miR-4706 hsa-miR-1226-5p hsa-miR-4643 hsa-miR-4717-3p hsa-miR-142-5p hsa-miR-526b-3p hsa-miR-6832-5p hsa-miR-154-5p hsa-miR-8055 hsa-miR-17-3p
hsa-miR-9-5p hsa-miR-6834-5p hsa-miR-6133 hsa-miR-6778-3p hsa-miR-507 hsa-miR-4753-5p hsa-miR-9500 hsa-miR-302b-3p hsa-miR-1307-3p hsa-miR-513c-5p hsa-miR-520e-3p hsa-miR-4741 hsa-miR-151b hsa-miR-7155-5p hsa-miR-6876-5p hsa-miR-1244 hsa-miR-15a-5p hsa-let-7b-5p hsa-miR-584-5p hsa-miR-92a-2-5p hsa-miR-98-3p hsa-miR-6773-3p hsa-miR-6857-5p hsa-miR-548ap-5p hsa-miR-10a-5p
hsa-miR-4646-5p hsa-miR-525-5p hsa-miR-99b-3p hsa-miR-6727-3p hsa-miR-6748-3p hsa-miR-6791-5p hsa-miR-455-5p hsa-miR-96-5p hsa-miR-146b-5p hsa-miR-1248 hsa-miR-192-5p hsa-miR-548w hsa-miR-569 hsa-miR-7162-3p hsa-miR-3157-5p hsa-miR-6880-5p hsa-miR-450b-5p hsa-miR-3934-5p hsa-miR-4468 hsa-miR-6785-5p hsa-miR-1178-5p hsa-miR-2115-5p hsa-miR-181c-5p hsa-miR-634 hsa-miR-1234-3p
hsa-miR-2278 hsa-miR-548x-3p hsa-miR-568 hsa-miR-6792-3p hsa-miR-1255a hsa-miR-346 hsa-miR-141-3p hsa-miR-362-3p hsa-miR-6799-3p hsa-miR-32-3p hsa-miR-519b-3p hsa-miR-7160-5p hsa-miR-6819-5p hsa-miR-340-5p hsa-miR-6741-3p hsa-miR-6827-5p hsa-miR-3182 hsa-miR-6721-5p hsa-miR-5582-3p hsa-miR-5088-3p hsa-miR-1294 hsa-miR-574-3p hsa-let-7c-5p hsa-miR-503-3p hsa-miR-148b-3p
hsa-miR-920 hsa-let-7f-5p hsa-miR-3682-5p hsa-miR-6824-3p hsa-miR-449a hsa-miR-6881-3p hsa-miR-7111-3p hsa-miR-371b-5p hsa-miR-4269 hsa-miR-374a-5p hsa-miR-4766-5p hsa-miR-186-5p hsa-miR-16-1-3p hsa-miR-548x-5p hsa-miR-4638-3p hsa-miR-583 hsa-miR-3163 hsa-miR-452-5p hsa-miR-4795-5p hsa-miR-7152-5p hsa-miR-30b-5p hsa-miR-6818-3p hsa-miR-378g hsa-miR-6836-3p hsa-miR-6858-5p
hsa-miR-3133 hsa-miR-4670-5p hsa-miR-4794 hsa-miR-6842-3p hsa-miR-4738-3p hsa-miR-635 hsa-miR-3151-5p hsa-miR-520d-3p hsa-miR-6804-5p hsa-miR-6510-5p hsa-miR-3674 hsa-miR-641 hsa-miR-3143 hsa-miR-4478 hsa-miR-548ar-5p hsa-miR-520g-3p hsa-miR-4801 hsa-miR-4725-3p hsa-miR-642a-3p hsa-miR-196b-5p hsa-miR-6807-3p hsa-miR-6078 hsa-miR-2110 hsa-miR-17-5p hsa-miR-30d-3p
hsa-miR-155-5p hsa-miR-1266-5p hsa-miR-205-5p hsa-miR-423-3p hsa-miR-4480 hsa-miR-378d hsa-miR-4500 hsa-miR-3130-5p hsa-miR-450a-1-3p hsa-miR-4747-5p hsa-miR-3691-5p hsa-miR-3179 hsa-miR-3202 hsa-miR-2113 hsa-miR-6746-5p hsa-miR-335-5p hsa-miR-483-5p hsa-miR-524-3p hsa-miR-764 hsa-miR-184 hsa-miR-543 hsa-miR-655-3p hsa-miR-940 hsa-miR-4739 hsa-miR-3929
hsa-miR-4270 hsa-miR-608 hsa-miR-4708-5p hsa-miR-4279 hsa-miR-2114-5p hsa-miR-4673 hsa-miR-345-3p hsa-miR-5000-5p hsa-miR-889-5p hsa-miR-4756-5p hsa-miR-486-3p hsa-miR-3688-3p hsa-miR-490-5p hsa-miR-520c-5p hsa-miR-4446-3p hsa-miR-196a-3p hsa-miR-6084 hsa-miR-4284 hsa-miR-5585-3p hsa-miR-181d-5p hsa-miR-4288 hsa-miR-6890-5p hsa-miR-3927-5p hsa-miR-548k hsa-miR-181b-2-3p
hsa-miR-4716-3p hsa-miR-3650 hsa-miR-619-5p hsa-miR-6846-3p hsa-miR-513a-3p hsa-miR-6769b-3p hsa-miR-204-5p hsa-miR-5196-3p hsa-miR-5590-3p hsa-miR-7113-3p hsa-miR-4280 hsa-miR-6758-5p hsa-miR-125b-2-3p hsa-miR-3614-3p hsa-miR-4761-5p hsa-miR-4297 hsa-miR-4295 hsa-miR-744-3p hsa-miR-493-3p hsa-miR-548l hsa-miR-6734-5p hsa-miR-3125 hsa-miR-4300 hsa-miR-4784 hsa-miR-548av-3p
hsa-miR-146a-5p hsa-miR-4452 hsa-miR-92b-5p hsa-miR-627-3p hsa-miR-32-5p hsa-miR-421 hsa-miR-4492 hsa-miR-10a-3p hsa-miR-519e-5p hsa-miR-1468-5p hsa-miR-548aj-5p hsa-miR-6077 hsa-miR-4745-5p hsa-miR-618 hsa-miR-4311 hsa-miR-1180-5p hsa-miR-654-3p hsa-miR-3150a-3p hsa-miR-4795-3p hsa-miR-522-5p hsa-miR-590-3p hsa-miR-499a-5p hsa-miR-188-5p hsa-miR-6769b-5p hsa-miR-5003-5p
hsa-miR-331-3p hsa-miR-532-5p hsa-miR-1224-3p hsa-miR-548e-5p hsa-miR-665 hsa-miR-3672 hsa-miR-1909-3p hsa-miR-208a-3p hsa-miR-4756-3p hsa-miR-6829-3p hsa-miR-6844 hsa-miR-125a-5p hsa-miR-24-3p hsa-miR-3658 hsa-miR-5700 hsa-miR-504-3p hsa-miR-6742-3p hsa-miR-523-5p hsa-miR-7150 hsa-miR-766-5p hsa-miR-5586-3p hsa-miR-6072 hsa-miR-130b-3p hsa-miR-6814-5p hsa-miR-4749-5p
hsa-miR-4537 hsa-miR-302a-5p hsa-miR-6752-3p hsa-miR-378b hsa-miR-1250-3p hsa-miR-138-5p hsa-miR-5187-5p hsa-miR-5196-5p hsa-miR-2861 hsa-miR-3919 hsa-miR-567 hsa-miR-5007-5p hsa-miR-4534 hsa-miR-466 hsa-miR-6805-5p hsa-miR-518d-5p hsa-miR-320a-3p hsa-miR-6831-3p hsa-miR-4423-5p hsa-miR-374b-5p hsa-miR-370-3p hsa-miR-5591-5p hsa-miR-4719 hsa-miR-6870-5p hsa-miR-6763-5p
hsa-miR-449b-3p hsa-miR-4755-3p hsa-miR-6789-3p hsa-miR-6865-3p hsa-miR-106b-5p hsa-miR-542-3p hsa-miR-6513-5p hsa-miR-4451 hsa-miR-365a-3p hsa-miR-375-3p hsa-miR-4435 hsa-miR-3976 hsa-miR-5685 hsa-miR-363-3p hsa-miR-548h-5p hsa-miR-6511a-3p hsa-miR-5571-3p hsa-miR-6856-3p hsa-miR-3140-5p hsa-miR-301b-3p hsa-miR-425-5p hsa-miR-548am-5p hsa-miR-1199-3p hsa-miR-7845-5p hsa-miR-8072
hsa-miR-1277-5p hsa-miR-6784-5p hsa-miR-1972 hsa-miR-8057 hsa-miR-6742-5p hsa-miR-29c-3p hsa-miR-4519 hsa-miR-93-5p hsa-miR-6732-3p hsa-miR-663a hsa-miR-548d-3p hsa-miR-3941 hsa-miR-300 hsa-miR-6835-3p hsa-miR-4524a-5p hsa-miR-6763-3p hsa-miR-4438 hsa-miR-200c-3p hsa-miR-4505 hsa-miR-193b-5p hsa-miR-1276 hsa-miR-1255b-5p hsa-miR-548ad-5p hsa-miR-4670-3p hsa-miR-23b-5p
hsa-miR-6085 hsa-miR-6090 hsa-miR-520g-5p hsa-miR-5787 hsa-miR-138-2-3p hsa-miR-1298-5p hsa-miR-651-3p hsa-miR-4712-3p hsa-miR-664a-3p hsa-miR-107 hsa-miR-632 hsa-miR-373-5p hsa-miR-769-5p hsa-miR-6890-3p hsa-miR-4649-3p hsa-miR-5582-5p hsa-miR-4524b-5p hsa-miR-1296-3p hsa-miR-885-5p hsa-miR-1304-5p hsa-miR-6873-5p hsa-miR-6737-5p hsa-miR-548ae-3p hsa-miR-3130-3p hsa-miR-4436a
hsa-miR-1912-3p hsa-miR-7855-5p hsa-miR-378i hsa-miR-654-5p hsa-miR-541-5p hsa-miR-105-5p hsa-miR-100-5p hsa-miR-548d-5p hsa-miR-193a-5p hsa-miR-486-5p hsa-let-7a-2-3p hsa-miR-6734-3p hsa-miR-99a-5p hsa-miR-4428 hsa-miR-595 hsa-miR-2116-3p hsa-miR-143-3p hsa-miR-3192-5p hsa-miR-1304-3p hsa-miR-6871-3p hsa-miR-557 hsa-miR-1303 hsa-miR-5692a hsa-miR-4422 hsa-miR-1827
hsa-miR-1182 hsa-miR-6810-5p hsa-miR-7706 hsa-miR-222-3p hsa-miR-6893-5p hsa-miR-6503-5p hsa-miR-520f-5p hsa-miR-6722-3p hsa-miR-3155b hsa-miR-1268a hsa-miR-4789-5p hsa-miR-5010-5p hsa-miR-4774-3p hsa-miR-4330 hsa-miR-3925-3p hsa-miR-6760-5p hsa-miR-3121-5p hsa-miR-4511 hsa-miR-548f-5p hsa-miR-4802-3p hsa-miR-3191-5p hsa-miR-5591-3p hsa-miR-130a-3p hsa-miR-4257 hsa-miR-4524a-3p
hsa-miR-4430 hsa-miR-4517 hsa-miR-1200 hsa-miR-548ay-5p hsa-miR-6794-3p hsa-miR-361-5p hsa-miR-3606-3p hsa-miR-4735-3p hsa-miR-5197-3p hsa-miR-373-3p hsa-miR-519d-5p hsa-miR-604 hsa-miR-196b-3p hsa-miR-4292 hsa-miR-1208 hsa-miR-4527 hsa-miR-211-5p hsa-miR-101-5p hsa-miR-3622b-5p hsa-miR-4663 hsa-miR-2392 hsa-miR-495-3p hsa-miR-6794-5p hsa-miR-509-3-5p hsa-miR-6831-5p
hsa-miR-181a-2-3p hsa-miR-4680-5p hsa-miR-5193 hsa-miR-552-5p hsa-miR-4772-3p hsa-miR-6833-5p hsa-miR-518a-5p hsa-miR-939-5p hsa-miR-4687-5p hsa-miR-215-3p hsa-miR-9-3p hsa-miR-6760-3p hsa-miR-658 hsa-miR-4799-5p hsa-miR-484 hsa-miR-656-3p hsa-miR-4282 hsa-let-7i-5p hsa-miR-6868-3p hsa-miR-382-3p hsa-miR-650 hsa-miR-326 hsa-miR-1199-5p hsa-miR-494-3p hsa-miR-3150b-3p
hsa-miR-367-3p hsa-miR-708-5p hsa-miR-520b-3p hsa-miR-6779-3p hsa-miR-27a-3p hsa-miR-296-3p hsa-miR-6770-3p hsa-miR-2276-3p hsa-miR-6127 hsa-miR-6129 hsa-miR-200b-3p hsa-miR-3183 hsa-miR-525-3p hsa-miR-143-5p hsa-miR-548aw hsa-miR-6754-5p hsa-miR-1343-3p hsa-miR-4775 hsa-miR-552-3p hsa-miR-6717-5p hsa-miR-383-5p hsa-miR-6872-3p hsa-miR-6081 hsa-miR-6849-3p hsa-miR-145-5p
hsa-miR-3925-5p hsa-miR-548u hsa-miR-6821-5p hsa-miR-206 hsa-miR-3160-5p hsa-miR-548h-3p hsa-miR-6739-5p hsa-miR-4786-5p hsa-miR-518c-5p hsa-miR-3665 hsa-miR-4432 hsa-miR-6733-5p hsa-miR-4476 hsa-miR-6762-5p hsa-miR-6795-5p hsa-miR-519a-3p hsa-miR-1913 hsa-miR-7114-5p hsa-miR-4691-5p hsa-miR-5589-5p hsa-miR-575 hsa-miR-520a-3p hsa-miR-4418 hsa-miR-6757-5p hsa-miR-6829-5p
hsa-miR-7703 hsa-miR-129-5p hsa-miR-3122 hsa-miR-3681-3p hsa-miR-497-3p hsa-miR-625-5p hsa-miR-4539 hsa-miR-6747-3p hsa-miR-433-3p hsa-miR-3164 hsa-miR-8084 hsa-miR-3617-5p hsa-miR-425-3p hsa-miR-8053 hsa-miR-487a-3p
